Organism: Mus musculus
Source: Gene Ontology annotations
Aspect: biological process
Evidence codes: IMP mutant phenotype

Genes annotated directly (2):
- Prdm14 (PR domain containing 14): acts upstream of or within, IMP PMID:24268575
- Smchd1 (SMC hinge domain containing 1): acts upstream of or within, IMP (occurs in trophoblast giant cell; occurs in placenta) PMID:18425126; IMP PMID:23754746

GO term: inactivation of paternal X chromosome by genomic imprinting
Compensating for the two-fold variation in X-chromosome:autosome ratios between sexes by a global inactivation of all, or most of, the genes on the paternal X-chromosome in the XX sex by genomic imprinting.
Identifier: GO:0060818
Parent terms: is a dosage compensation by inactivation of X chromosome; is a genomic imprinting
